CK1A (casein kinase 1 alpha 1)
Homo sapiens, KEA3, The Kinase Library library

Content: substrates predicted from peptide-array kinase motifs

Predicted substrates (737):
AHNAK, CTTN, NR1H4, UBA2, DDX3Y, ZXDC, PRDM2, SEPTIN9, ARHGAP21, TTC7A, CCT6A, LRRFIP2, PCIF1, FERMT3, SLC12A4, RSBN1L, RBBP6, MLPH, XRCC5, MFAP3L, PIK3R4, GRIP1, ARHGAP19, RARS1, DOCK7,
DHX16, ACTN2, PDCL, BLTP3B, SEC63, ANK3, NUMA1, DNAJB12, HSP90AB1, ANKHD1, TKT, EIF4G1, GNL1, MPHOSPH10, EHBP1L1, TRIM46, CEP164, YBX3, GAGE12C, CHD1, FZD3, PSAT1, TCF3, CNOT12, MPP1,
BRD8, CCDC120, KPNA2, SYNM, TXLNB, TSPYL5, TLNRD1, MED1, SMTNL2, SEMA4C, PRKDC, TP53, RANBP2, RBBP5, CLASP2, TRIM28, FGA, NOL12, DBF4, DAB2IP, FAM171A1, ABCF3, LIG3, KBTBD11, HDGFL2,
RCN1, HINT1, ACTG1, WASF2, PWWP2A, MYOF, CD247, FTSJ3, STYXL2, CDC23, HOOK3, CCND1, ERF, CXXC1, TTC14, DOCK8, ARHGEF37, KIRREL1, XPC, ACTC1, BBX, SON, SDF4, EEF1AKMT3, MINDY3,
DHX9, TACC1, DYNC1I2, ELFN2, USP32, CASC3, GJA1, MDN1, SLC4A2, NRAP, COPS5, KRI1, AQP4, IMMT, HTATSF1, CARD11, ABCC3, TAOK3, SLC15A4, CBX4, TRIM9, NAP1L4, CAMSAP3, CCDC61, UBR4,
OSBPL8, MRPS18B, ARHGAP45, SHPRH, SMARCAD1, GPAM, VPS13B, CARMIL1, NPEPPS, EGLN1, ALPK2, TMEM154, PRAF2, ARHGEF12, CTDP1, ZKSCAN8, TGIF2, HELB, PLEKHA6, HNRNPC, SVIL, CHD4, PRKAR1B, TGS1, CAVIN1,
CLSPN, SEC62, ANAPC5, PRKCI, DCAF5, IGFBP2, NOSIP, STXBP1, ZBTB1, YBX1, USP15, ZNF638, MGA, EXT2, CEP131, SKAP2, GNAI2, SOWAHA, MKI67, MIER3, KDM7A, CEP170B, MAP1B, TSC22D2, TOPBP1,
IQSEC2, CEND1, FAM169A, AHNAK2, SLC7A7, MARCKS, FANCB, CLASP1, SPP1, ISLR2, ZFPM1, CHCHD4, USP39, TRIT1, C1QBP, FILIP1L, ATF7IP, ZC3H18, GRM5, BNC2, SBNO1, TYR, APBB1, PRDM16, PRMT8,
TTBK2, TOR1AIP1, MAP1A, RMDN3, PRRC2A, FASN, STAG2, RBM14, ATP6V0A2, TXLNG, TMF1, PDZD8, KIF13A, FLOT2, LOC102724594, TRIP4, BSG, PRR3, CCDC82, SLC38A2, NPHP1, JMJD1C, TUBB3, FYB1, MAP7,
ROCK1, LMNA, TRMT112, NOM1, CCNE1, MATR3, ATP2B1, SLC6A15, PRP4K, NES, RRP1B, DPH2, PATJ, UTP20, USP20, PLEKHA5, GNL2, RBM28, RPAP2, PHLDB2, U2AF1, FANCI, CYTIP, NFATC3, POLA1,
UIMC1, NHEJ1, NFATC4, FER, DNTTIP2, CDC34, ASPM, RETREG3, GLE1, EIF5, PTPN7, PEX19, ESF1, TTC4, JADE2, ITPRID2, TSC2, CENPO, PIK3R1, CAMSAP2, CDH1, ZNF423, ACTG2, GAGE12H, VPS35L,
NR1I2, EIF4B, U2AF1L4, SAXO6, KIF21A, SPAG9, VPS26A, ERICH4, SREBF1, GAGE8, SQSTM1, ZNF219, SUPT16H, BZW2, GOLGB1, NPM1, TSLIG3A, SCAF4, ZNF106, NR2F6, SIRT1, FNBP4, FIP1L1, NELFA, PDE8A,
CPS1, MAP4, PRKD2, PAM, SHB, SFN, ZBTB40, FBP2, COQ9, PPARG, LARP7, ERCC6, GAK, XRCC1, TMEM35A, LRRFIP1, SPN, FGFRL1, ZDHHC20, TRAF1, PLA2G4A, CDCP1, IRF2BP2, SMC1A, HUWE1,
ANKIB1, NKX2-2, FLOT1, HNRNPR, DDX59, ERICH5, SRRM3, NAB2, JSRP1, PTPN11, NASP, ADNP, RREB1, WBP1L, PCNA, ALMS1, KIAA0232, CCR5, PRMT1, EHBP1, GAGE6, POLR2M, SRCAP, CDC25C, CDC42BPA,
CHD9, CEBPZ, ENTR1, PLEKHM2, PTPRU, ANXA2, PELP1, SF3B1, SMARCA4, TNS1, ITPKB, TASOR, CENPF, C2CD2L, CCDC14, FOXP4, ANKS3, RARA, DOCK11, RIPK4, KIAA1328, DDX21, PACSIN1, STAG1, DUSP1,
WNK4, PITPNM3, FAM117B, PCLAF, TNFRSF18, RCC2, SALL3, ATAD2, PELI1, ERCC5, PTPN13, LPXN, TSC1, LAT, CGNL1, KANSL3, DAPP1, KRT19, HSF4, NEO1, STAT3, KDM1A, F5, MYH2, DHX57,
CAAP1, KCNE5, RETREG2, BZW1, NUDC, GNB5, WNK2, POP1, WAPL, MTSS1, BHLHE40, MYO9A, BIVM-ERCC5, EPHB4, CEP97, IRF2BP1, LCP2, CLUH, ZC3H4, SF3B2, MECP2, PGRMC2, AKAP13, GAGE2C, MYH7,
PHRF1, TRPV1, MCRS1, SNN, VCP, LTV1, CMYA5, TAF1, PCM1, CHTF18, DOCK9, PER2, GBF1, SLC7A8, YAF2, FLVCR2, GAGE12B, GCOM1, WNK1, CDK17, MTA2, CACNA1H, ARVCF, SNAPC5, POU3F2,
NBEAL2, SF3A1, DDR2, MYPN, STOX2, ADARB1, SPECC1L, TMEM63A, TRMT10A, AREL1, LSP1, SLC45A4, TCOF1, DUSP4, TMEM131, TPR, FRS2, MS4A2, ATP5PF, COPA, WASHC2C, GPATCH8, ARHGDIA, RFX7, TJP1,
FKBP4, PPM1G, SMG8, IGF2BP2, ARHGAP29, CEP170, ZDBF2, RNF213, EPS8, DPY30, RABGAP1, ZNF407, HDAC5, SLC2A13, EXOC1, HCN2, ATP5F1B, WASHC2A, PCNP, CASKIN2, SEC16A, IRS2, SLC7A6OS, GAGE2B, CDK5RAP2,
TAX1BP1, RFTN1, MAPKAP1, KMT2C, FKBP15, G6PD, TAF15, RPS6KB2, FGD3, BAD, GAGE12E, SYNE2, FRA10AC1, NEFL, CHL1, NCAPH, PDXDC1, MYH11, QSER1, SART1, INCENP, COL1A1, HEXIM1, DSP, TERF2IP,
TNFRSF10D, NUP98, ATP2B4, TOR1AIP2, ACTA2, TCP1, FAM174B, TXNDC17, TMEM9, SYNJ1, GMIP, DYSF, YARS1, RYBP, CIT, SRSF11, PHF14, CEP95, TRAF3, SPEN, NSRP1, SNCG, TRIM29, PBRM1, MTCL1,
PLEC, SACK1G, PPP1R2, TP53BP1, SGIP1, VAT1, SMARCC2, USP34, IKBKB, STIM1, AHCTF1, USP6NL, PPP1R1B, WDHD1, SH3D19, HSPH1, ZNF609, TNIP1, CD300A, PHLDB1, SELENBP1, WDR3, CCT8, LTBP1, NCOR1,
TOP2B, RBM7, KIZ, NEK7, ARMCX3, FAM91A1, NUP107, NBEA, IRS1, TCF20, GAGE2A, MYH6, NSFL1C, UPK3BL1, HTT, SACK1H, HNF1B, TTN, EDC4, ACTA1, PRPF38A, PHF2, LIMCH1, HNRNPD, PURB,
PECAM1, NEFH, AKAP1, BNIP1, GCFC2, SBF2, ATP6V0D1, AZI2, NHS, ZNF644, CHEK2, CDS2, ARFGEF2, NIBAN2, IFNAR2, CAV2, MAGI3, CHD3, TBC1D5, GAGE12D, HYPK, KMT2A, PRKN, EIF1AY, TTC7B,
ARHGEF16, EDAR, CALU, TFPT, ZNF174, CHD7, PTPN23, BMAL1, VAMP8, GAGE5, TCAP, FOSL2, RIOK2, RRP12, SUGP1, RIF1, FARP1, PXK, NOP58, BAG6, KLHDC4, APP, NEXN, SCAF1, EOMES,
YLPM1, PRRC2C, CNTNAP1, SLK, MCM4, RBM34, ARHGAP9, KLC2, INTS1, GAGE2D, LUC7L3, HDGFL3, GAREM1, PAGE1, RCC1, EPB41L2, SLC16A1, LRRC40, PBX2, LIN37, GRK4, SFSWAP, BRWD1, IRAG1, CTNND1,
ZNF24, EIF1AX, RAI14, ZBTB24, DTX2, MCM7, CDC25B, NLN, RNF20, NUP205, OGFR, CCT6B, SUN2, CENPT, SKI, KRT8, MAPT, GNAQ, EIF3B, MTRES1, STK17B, ANK2, TRIM44, SEMA4F, DCLK1,
ACTB, SPTBN1, AKAP12, LAT2, GPATCH2, ZC3H13, POLD1, CHD2, DDX3X, DDX27, SORBS1, PIEZO2, NCOR2, CUX1, FAT1, NUCKS1, LGALS3, SBF1, RASEF, DNAJB4, RELA, IFNGR1, CEP152, FAM8A1, HDGF,
NRSN2, ARHGAP35, HERC2, MIGA1, GOLM2, ZFC3H1, PKP4, EXOSC3, MSH6, FAM117A, SYNRG, PPP4R1
